Organism: Homo sapiens
Source: Harmonizome dataset GeneRIF Biological Term Annotations
Set type: biological term
Association: gene-biological term associations from literature-supported statements describing functions of genes
Measurement: association by literature curation

Genes (18):
BIRC5, CASP9, CLDN4, CSF1, ETFDH, KITLG, KLK10, MCTS1, MSH2, NPY2R, NPY4R, PRKCA, PRKCE, SLBP, SYK, TLR3, TOP2A, VIM

Gene set: baculovirus
